Gene list: Insect bite
Species: Homo sapiens
Database: Enrichr library PheWeb 2019
Set type: genes mapped to variants associated with a trait
Resource: http://pheweb.sph.umich.edu/

Genes (17):
- ZNF547 (zinc finger protein 547)
- CRX (cone-rod homeobox)
- LINC00923 (long independently transcribed non-coding RNA 923)
- SPRED2 (sprouty related EVH1 domain containing 2)
- DIAPH2 (diaphanous related formin 2)
- TNFSF10 (TNF superfamily member 10)
- CEP43 (centrosomal protein 43)
- HLA-DMB (major histocompatibility complex, class II, DM beta)
- MRPL39 (mitochondrial ribosomal protein L39)
- LRRC4C (leucine rich repeat containing 4C)
- CCR6 (C-C motif chemokine receptor 6)
- AC003002.4
- EDNRA (endothelin receptor type A)
- TPRX1 (tetrapeptide repeat homeobox 1)
- SLC35B3 (solute carrier family 35 member B3)
- ALDH3B2 (aldehyde dehydrogenase 3 family member B2)
- NAV3 (neuron navigator 3)
